Set: isocitrate
Organism: Homo sapiens
Source: Harmonizome dataset GeneRIF Biological Term Annotations
Set type: biological term
Association: gene-biological term associations from literature-supported statements describing functions of genes
Measurement: association by literature curation

Genes (10):
- SIRT3 (sirtuin 3)
- ZEB1 (zinc finger E-box binding homeobox 1)
- JAK2 (Janus kinase 2)
- HIF1A (hypoxia inducible factor 1 subunit alpha)
- IDH1 (isocitrate dehydrogenase (NADP(+)) 1)
- IDH3B (isocitrate dehydrogenase (NAD(+)) 3 non-catalytic subunit beta)
- IDH3A (isocitrate dehydrogenase (NAD(+)) 3 catalytic subunit alpha)
- IDH2 (isocitrate dehydrogenase (NADP(+)) 2)
- MGMT (O-6-methylguanine-DNA methyltransferase)
- PROM1 (prominin 1)
